Organism: Homo sapiens
Source: Human Phenotype Ontology gene annotations

Genes with this phenotype in their diseases (23):
- CCN2 (cellular communication network factor 2): spondyloepimetaphyseal dysplasia, Li-Shao-Li type (OMIM:621099, 2/2)
- ARCN1 (archain 1 coat protein complex I subunit delta): short stature, rhizomelic, with microcephaly, micrognathia, and developmental delay (OMIM:617164, 1/4)
- COL9A2 (collagen type IX alpha 2 chain): Autosomal recessive Stickler syndrome (ORPHA:250984, occasional)
- UFSP2 (UFM1 specific peptidase 2): Hip dysplasia, Beukes type (ORPHA:2114, very frequent); hip dysplasia, Beukes type (OMIM:142669)
- COMP (cartilage oligomeric matrix protein): multiple epiphyseal dysplasia type 1 (OMIM:132400)
- FZD2 (frizzled class receptor 2): autosomal dominant omodysplasia (OMIM:164745, 1/2)
- LOXL3 (lysyl oxidase like 3): Autosomal recessive Stickler syndrome (ORPHA:250984, occasional)
- COL10A1 (collagen type X alpha 1 chain): Schmid metaphyseal chondrodysplasia (OMIM:156500, 7/7)
- ACVR1 (activin A receptor type 1): fibrodysplasia ossificans progressiva (OMIM:135100)
- PTH1R (parathyroid hormone 1 receptor): Eiken syndrome (OMIM:600002, 1/1)
- SLC26A2 (solute carrier family 26 member 2): Multiple epiphyseal dysplasia type 4 (ORPHA:93307, occasional)
- RAB3GAP2 (RAB3 GTPase activating non-catalytic protein subunit 2): Martsolf syndrome 1 (OMIM:212720, 1/2)
- TMEM53 (transmembrane protein 53): craniotubular dysplasia, Ikegawa type (OMIM:619727, 5/5)
- DYM (dymeclin): Dyggve-Melchior-Clausen disease (ORPHA:239, frequent)
- SLC13A1 (solute carrier family 13 member 1): hyposulfatemia with skeletal dysplasia (OMIM:621654, 2/2)
- MATN3 (matrilin 3): multiple epiphyseal dysplasia type 5 (OMIM:607078)
- CCN6 (cellular communication network factor 6): Progressive pseudorheumatoid dysplasia (ORPHA:1159, occasional)
- COL9A1 (collagen type IX alpha 1 chain): Autosomal recessive Stickler syndrome (ORPHA:250984, occasional)
- CANT1 (calcium activated nucleotidase 1): Desbuquois dysplasia 1 (OMIM:251450)
- RAB33B (RAB33B, member RAS oncogene family): Smith-McCort dysplasia 2 (OMIM:615222, 1/1)
- COG1 (component of oligomeric golgi complex 1): COG1-congenital disorder of glycosylation (OMIM:611209, 1/2)
- COL9A3 (collagen type IX alpha 3 chain): Autosomal recessive Stickler syndrome (ORPHA:250984, occasional)
- SLC39A13 (solute carrier family 39 member 13): SLC39A13-related spondylodysplastic Ehlers-Danlos syndrome (ORPHA:157965, frequent); Ehlers-Danlos syndrome, spondylodysplastic type, 3 (OMIM:612350)

Phenotype: Broad femoral neck
An abnormally wide femoral neck (which is the process of bone, connecting the femoral head with the femoral shaft).
Identifier: HP:0006429
Synonyms: Broadening of femoral neck; Wide femoral neck; Wide neck of thigh bone; Widened femoral necks
Parent terms: is a Abnormal femoral neck morphology
